Phenotype: regulation of DNA-templated transcription
Species: Danio rerio
Database: ZFIN single-gene phenotypes, by affected structure or process
Description: Any process that modulates the frequency, rate or extent of cellular DNA-templated transcription.
Identifier: GO:0006355
Synonyms: regulation of cellular transcription, DNA-dependent; regulation of transcription, DNA-dependent; regulation of transcription, DNA-templated
Parent terms: is a regulation of gene expression; is a regulation of RNA biosynthetic process
Regulates: regulates DNA-templated transcription
Child terms with annotated genes: regulation of transcription by RNA polymerase I (1); regulation of transcription by RNA polymerase II (3); regulation of DNA-templated transcription elongation (1); negative regulation of DNA-templated transcription (1); positive regulation of DNA-templated transcription (3)
Aspect: biological process

Genes whose perturbation gives this phenotype (2):
- rpl11 (ribosomal protein L11): (disrupted) rpl11<hi3820bTg/hi3820bTg> ZDB-PUB-101201-41
- tnfsf18 (TNF superfamily member 18): (disrupted) WT + MO1-tnfsf18 ZDB-PUB-090716-24

Further genes annotated to more specific terms (9):
- ahrrb (aryl hydrocarbon receptor repressor b)
- chrd (chordin)
- ctcf (CCCTC-binding factor (zinc finger protein))
- ddx11 (DEAD/H-box helicase 11)
- med12 (mediator complex subunit 12)
- rad21a (RAD21 cohesin complex component a)
- smo (smoothened, frizzled class receptor)
- trim33 (tripartite motif containing 33)
- zic2a (zic family member 2 (odd-paired homolog, Drosophila), a)
